Organism: Schizosaccharomyces pombe
Source: Gene Ontology annotations
Aspect: biological process
Evidence codes: IBA biological aspect of ancestor

Genes annotated directly (1):
- ynd1 (apyrase): involved in, IBA

GO term: UDP catabolic process
The chemical reactions and pathways resulting in the breakdown of UDP, uridine (5'-)diphosphate.
Identifier: GO:0006256
Synonyms: UDP breakdown; UDP catabolism; UDP degradation
Parent terms: is a pyrimidine ribonucleoside diphosphate catabolic process; is a pyrimidine ribonucleotide catabolic process; is a UDP metabolic process
